Organism: Homo sapiens
Source: Enrichr library ARCHS4 IDG Coexp
Set type: genes whose expression correlates most with the named gene across public RNA-seq samples
Resource: http://amp.pharm.mssm.edu/archs4

Genes (299):
ADAM15, CAPNS2, LAMP5, KRTAP4-6, KRTAP3-1, KRT85, CHMP4B, TMEM109, SLC30A1, C15orf62, TNFRSF17, KRTAP5-7, KRTAP1-1, KRT6B, KRTAP5-2, PERP, SNAI1P1, KRTAP9-3, APH1A, RARG, PKP2, TOR3A, OXCT2, DEPTOR, UBE2J1,
HS3ST6, KRTAP4-12, MORC1, KRTAP4-4, KRTAP7-1, AWAT2, KCNK7, BHLHA15, LPXN, APOBEC3B, KRT77, NFE2L3, ADCY3, KRT72, RP11-554D14.4, TCHHL1, IL34, HNRNPCL2, PRELID1, KRTAP3-3, KRTAP9-7, IGLL5, KRTAP1-3, LY6G6C, KRTAP9-4,
ALOX15B, SEC11C, ELOVL3, KRT34, KRT73, DPY19L1, CCR1, PYGO2, PRPF19, RRM2, CERS3, LYPD3, PRAMEF9, IGLV2-14, RHOV, DUS1L, ELOVL1, KRTAP8-1, CDV3, CTB-25J19.1, IVL, ZSCAN5B, SDC1, TBC1D27P, MAF,
KRT74, MBD3L2, IFFO2, SEC14L6, ASPRV1, CALML3, FA2H, KRT27, SBSN, GRHL3, KRTAP5-4, AQP5, SEMA4A, KRTAP10-10, IRX6, KRTAP5-10, KRTAP4-1, IZUMO4, ERGIC1, SND1, ST14, KRTAP19-1, RP1-152L7.5, KRTAP4-3, TINCR,
FOXN1, EIF3B, CXCL14, SCPEP1, PI4K2B, CWH43, SYVN1, KRTAP9-8, GJB2, SPRR4, KRT32, RPTN, MTRR, EDN2, PRAMEF26, LY6D, PABPC4, PRAMEF12, LAD1, PTK2B, AC004231.7, KRTAP5-1, KRT39, ALDH3B2, SULT2B1,
TXNDC5, KRT79, LORICRIN, TXNDC11, ZBTB38, ZBTB7B, LCE1C, PLA2G2F, KRT28, TMEM79, SLC1A4, VSIG8, CCDC86, SACK1G, TRIM75, CST6, NUP210, DSG4, PM20D2, MZB1, VDR, CYP4F22, EVPL, DUSP5, LCE1B,
KRTAP3-2, LGALS7, JCHAIN, PALM2AKAP2, KRTAP9-2, KRTAP2-2, MAGEA1, KRT86, SH3GLB2, CD28, GGT1, SYNGR2, LRRC15, KRT26, KRTAP1-5, DMKN, KRT25, KRTAP4-9, B4GALT3, ABHD5, SLFN13, KRT83, TTC7A, PRR9, DNASE1L2,
KRT75, SLC38A5, STARD5, AWAT1, HIRA, CALML5, KRT71, ATG9B, KRTAP26-1, CHST15, TNFRSF13B, CDSN, REPIN1, MAN2A1, AADACL3, RASSF5, SCNN1B, TCF19, KRT33A, PSORS1C2, KRTAP2-1, PIM2, AGPAT3, IGKV3D-15, GJB6,
NECTIN1, GPRIN3, SF3B2, PRDM1, RNF39, TRIM25, OTUD5, PMVK, PBXIP1, TRIM29, TMT1A, SCNN1G, S100A3, INPP4A, IGLC1, PGLYRP4, KRTAP2-3, PGLYRP3, KLF13, DGAT2L6, PRAMEF5, PRKD3, NOMO2, ITGB7, CLPTM1L,
BARX2, PKP1, ITM2C, DERL3, KRTAP4-8, UBE2E1, KRT33B, ARHGAP6, PSAPL1, SSR2, KRT31, QPCT, HSP90B1, ZNF750, CLDN1, PKP3, GJB4, ZNF740, WNT10A, FH, LY6G6D, VARS1, LGALS7B, KRTAP12-2, ACSBG1,
KRTAP5-11, UTS2R, ANXA8L1, ITGA8, TACSTD2, KRT14, KRT35, BTN2A2, FOXO3, KRTAP10-7, ARID5A, TCHH, CARD18, CLN6, KRTAP4-7, IL6R, SEL1L, KRTAP9-9, PNLIPRP3, CABLES1, HOXC13, CD59, SMC4, TRAM2, SYCP3,
REEP4, GAS6, FABP9, IGLV2-23, PRAMEF15, HR, KRTAP5-8, ERN1, SUB1, ATP6V0A4, KRTAP12-3, ENDOU, PM20D1, CIDEA, RNF167, CLTB, ATP8B2, ANGPTL7, KRT80, KRT82, KRTAP16-1, ARHGEF37, PLA2G4F, IGLV2-11

Set: GPRC5D IDG GPCR ARCHS4 coexpression
